Organism: Macaca mulatta
Source: Gene Ontology annotations
Aspect: biological process
Evidence codes: IEA electronic annotation

Genes annotated directly (1):
- TLR4 (toll like receptor 4): involved in, IEA

GO term: negative regulation of interleukin-23 production
Any process that stops, prevents, or reduces the frequency, rate, or extent of interleukin-23 production.
Identifier: GO:0032707
Synonyms: down regulation of interleukin-23 production; down-regulation of interleukin-23 production; downregulation of interleukin-23 production; negative regulation of IL-23 production
Parent terms: is a negative regulation of cytokine production; is a regulation of interleukin-23 production
Regulates: negatively regulates interleukin-23 production
